Organism: Homo sapiens
Source: Probes & Drugs

Targets (7):
- CHRM1 (cholinergic receptor muscarinic 1): biochemical pActivity 5.22
- CYP2D6 (cytochrome P450 family 2 subfamily D member 6 (gene/pseudogene)): biochemical pActivity 4.8
- HRH1 (histamine receptor H1): antagonist; biochemical pActivity 6.55
- IMPA1 (inositol monophosphatase 1): biochemical pActivity 8.0
- NFKB1 (nuclear factor kappa B subunit 1): biochemical pActivity 6.85
- THPO (thrombopoietin): biochemical pActivity 5.3
- TSHR (thyroid stimulating hormone receptor): biochemical pActivity 5.05

Compound: (-)-chlorpheniramine
